Organism: Mus musculus
Source: Enrichr library KOMP2 Mouse Phenotypes 2022
Set type: genes associated with a phenotype
Resource: https://www.mousephenotype.org/

Genes (17):
Pax6, Togaram1, Mllt10, Ambra1, Mmachc, Rab34, Tbc1d32, Shroom3, Cdk20, Hesx1, Cep135, Nxn, Fuz, Ptov1, Slc25a1, Pcgf3, Gnb1

Gene list: Facial Cleft (MP:0008797)
